Organism: Rattus norvegicus
Source: Rat Genome Database disease ontology annotations
Evidence codes: ISO sequence orthology

Genes annotated directly (1):
- Lrp5 (LDL receptor related protein 5): ISO from CTD; ISO from OMIM; ISO from ClinVar PMID:1002767; 1 more

Disease: Worth syndrome
A hyperostosis that has material basis in a mutation in the LRP5 gene which results in increased bone density and bony structures located in palate.
Identifier: DOID:0080037
Synonyms: autosomal dominant endosteal hyperostosis; autosomal dominant osteosclerosis; autosomal dominant osteosclerosis, Worth type; autosomal dominant osteosclerosis, Worth type with torus palatinus; benign form of Worth hyperostosis corticalis generalisata with torus platinus; benign hyperostosis corticalis generalisata
Parent terms: is a autosomal dominant disease; is a osteopetrosis; is a hyperostosis; is a syndrome; is a osteosclerosis; is a Craniofacial Abnormalities
